GO term: translation activator activity
Species: Gallus gallus
Database: Gene Ontology annotations
Description: Any of a group of soluble proteins functioning in the activation of ribosome-mediated translation of mRNA into a polypeptide.
Identifier: GO:0008494
Parent terms: is a translation regulator activity
Aspect: molecular function
Evidence codes: IBA biological aspect of ancestor; IEA electronic annotation

Genes annotated directly (8):
- DAZL (deleted in azoospermia like): enables, IBA; IEA
- CTIF (CBP80/20-dependent translation initiation factor): enables, IBA
- LARP1 (La ribonucleoprotein domain family member 1): enables, IEA
- RPS27L (ribosomal protein S27 like): enables, IEA
- MIF4GD (MIF4G domain containing): enables, IBA
- DHX29 (DExH-box helicase 29): enables, IEA
- BOLL (boule homolog, RNA binding protein): enables, IBA; IEA
- PAIP1 (poly(A) binding protein interacting protein 1): enables, IBA; IEA
